Gene list: VENTX human tf ARCHS4 coexpression
Species: Homo sapiens
Database: Enrichr library ARCHS4 TFs Coexp
Set type: genes whose expression correlates most with the named gene across public RNA-seq samples
Resource: http://amp.pharm.mssm.edu/archs4

Genes (299):
CTD-2521M24.4, OPA3, PRR19, OLAH, SUZ12P1, RP11-358L22.2, ZNF674, ASB18, ALG14, AC073065.3, NDUFV3, SCAND2P, PTGIR, HINFP, AL353898.1, ORC6, FAM74A4, TLCD2, CYP3A43, ARL17B, YIPF4, GPLD1, NCR1, ZNF665, PGBD4,
ZNF891, FBXL18, MTND4P30, RP11-229P13.2, RP11-2I17.1, ACOXL, HERC2P5, MIXL1, RP11-10O17.1, AC156455.2, KLHL33, F2RL3, CNR2, ZBTB8B, C5AR2, MDS2, ST3GAL2, HMGB1P39, RP11-617J18.1, LMOD3, ZNF396, ZNF716, RAB42, SCIMP, KLF2P4,
MGAT4C, C4orf36, AP003068.18, ZNF969P, RP5-1000K24.2, FBXO27, XKR4, RP1-296G17.3, ME2, C15orf40, LRRC74B, PCDHB1, AC110926.4, TSPAN10, MPLKIP, KCTD19, MRPS17P1, RILPL1, FBXO48, CRX, EML6, HERC2P8, NANOG, LA16C-431H6.6, PDCD6IPP2,
CTD-2245F17.3, ZNF70, C1orf167, UBOX5, RP11-694O4.1, AC005086.1, XKR9, CFAP74, ZNF850, CTC-539A10.7, ZNF726, DOCK8-AS1, SPRYD4, MCF2L2, ZNF90P3, U2AF1L4, CCNB3P1, ZBTB25, DDX50P1, CLN3, RP11-1348G14.1, RP11-339B9.1, ZNF835, TOGARAM2, IL12RB1,
NKAP, TRABD2A, INPP5B, FBXL20, MED15P9, SKA1, CMB9-22P13.1, RPS6KA5, FOXP1, RP11-24B13.2, BTBD7P1, YWHAQP5, RP11-570L14.1, KCNG4, ZNF321P, AP006285.2, HYPK, RNF223, ZNF844, AC010886.2, L2HGDH, UQCRHL, ZNF90, GTF2IRD2, HFE,
DISP2, RPS6P20, MSH5, CFAP97D1, GYG2P1, THAP6, WIPF3, USHBP1, RP1-34L19.1, TMEM239, NANOGP1, NLRP12, TRIM73, CHST12, ZYG11A, ATP1A4, SHOX, METTL2B, LRRC36, XPNPEP3, LRMDA, PDZD7, AC008132.13, RP11-77H9.1, ZNF527,
RP11-44F14.1, AC016712.1, TSLIG1, RASGRP3, TSLIG3C, ZNF419, FUT1, ERCC4, MORN3, TPM4P1, ZNF283, CA5A, GEMIN6, RHD, RP11-346I3.2, NEK5, MTO1, SLC24A4, AL354828.2, RPL29P25, CCR4, KIR3DX1, ZNF8, RP11-354K4.1, RP11-566K19.12,
RDH13, RSKR, METTL21A, PKD1L2, ADAMTS4, TRIM72, POLN, DMAC2L, MOGAT3, FAM124A, P2RX5-TAX1BP3, C2orf81, MTCO1P25, MARCKSL1P2, MAS1, PCBD2, ZNF26, ZNF793, IZUMO2, ZNF791, RP11-153I24.5, KB-1980E6.2, ZNF785, NEK8, OLA1P2,
OR7E94P, CEACAM22P, MGC2752, CEP43, MEFV, AP006285.1, AC005752.10, MARVELD2, RP11-628J14.1, TCTN2, HCAR1, AFG2A, CFAP92, RNFT2, SLC52A1, C2orf92, RP11-111M22.2, NMNAT1, LYRM4, MPV17L, SLC9A4, ZNF713, DAPK2, RGS9, ZNF169,
FCAR, TTPAL, NPFFR1, ZNF273, TMEM213, AP4S1, AMD1P4, KIF6, ZC3H8, RP11-270M14.1, APOBEC3D, SLC25A45, EFCAB11, PRSS27, MTHFD2P1, ZDHHC24, PPP5D1P, RAB29, ZNF333, SLC35E3, ACTR3C, TMEM116, LYPD5, SPACA6, ZNF445,
RP11-648O15.1, CRPPA, GSG1, SLC25A16, SSTR2, HNRNPA1P54, CICP27, SGK3, TMEM145, TMEM266, RP11-265D19.6, GPR155, ZNF99, TMEM192, RP11-15G8.1, TRIML2, STPG1, DZANK1, RPP14, PTGES3L, PCSK7, BNIP3P28, ZNF556, SPINK9, P2RX4,
FAM221A, NUGGC, CSF2RA, PCDHGA6, PCDHA9, SLC36A2, NIFKP4, ZNF774, RP11-586D19.1, TCEANC2, SEPTIN14, ZNF506, MANSC1, PLD5, AC008686.1, RP11-791G16.2, FAM153CP, CTB-134H23.3, ONECUT3, SH2D3A, CTC-281F24.3, PDE4C, RP11-307A17.2, FFAR4
